# increased circulating interferon-gamma level

Organism: Mus musculus
Source: Mouse Genome Informatics, Mammalian Phenotype annotations of single-gene genotypes

increase in the amount in the blood of the major interferon produced by mitogenically or antigenically stimulated lymphocytes that is involved in immunoregulation

Genes whose perturbation gives this phenotype (51):
- Irf1 (interferon regulatory factor 1): Irf1<tm1Cwe>/Irf1<tm1Cwe> PMID:9379011
- Cav1 (caveolin 1, caveolae protein): Cav1<tm1Mls>/Cav1<tm1Mls> PMID:16982844
- Klra8 (killer cell lectin-like receptor, subfamily A, member 8): Klra8<Cmv1-r>/Klra8<Cmv1-r> PMID:15784573
- Irgm1 (immunity-related GTPase family M member 1): Irgm1<tm1Gat>/Irgm1<tm1Gat> PMID:11457893
- Mta2 (metastasis-associated gene family, member 2): Mta2<tm1.1Yzha>/Mta2<tm1.1Yzha> PMID:18353770
- Socs1 (suppressor of cytokine signaling 1): Socs1<tm3.1Wehi>/Socs1<tm3.1Wehi> PMID:12705851
- Muc5ac (mucin 5, subtypes A and C, tracheobronchial/gastric): Muc5ac<tm1.1Evns>/Muc5ac<tm1.1Evns> PMID:21502330
- Ifngr1 (interferon gamma receptor 1): Ifngr1<tm1Agt>/Ifngr1<tm1Agt> PMID:31964735
- Mmp9 (matrix metallopeptidase 9): Mmp9<tm1Tvu>/Mmp9<tm1Tvu> PMID:18332263
- Rab27a (RAB27A, member RAS oncogene family): Rab27a<ash>/Rab27a<ash> PMID:23160464
- Zc3h12c (zinc finger CCCH type containing 12C): Zc3h12c<tm2d(EUCOMM)Hmgu>/Zc3h12c<tm2d(EUCOMM)Hmgu> PMID:31126966
- Trp53 (transformation related protein 53): Trp53<tm1.2Awbr>/Trp53<tm1.2Awbr> PMID:21411755
- Il18bp (interleukin 18 binding protein): Il18bp<tm1(KOMP)Vlcg>/Il18bp<tm1(KOMP)Vlcg> PMID:28900426; Il18bp<tm1.1(KOMP)Vlcg>/Il18bp<tm1.1(KOMP)Vlcg> PMID:29295842
- Stx11 (syntaxin 11): Stx11<tm1.2Ics>/Stx11<tm1.2Ics> PMID:23160464
- Pcsk1 (proprotein convertase subtilisin/kexin type 1): Pcsk1<tm1Dfs>/Pcsk1<tm1Dfs> PMID:22396549
- Rhbdd3 (rhomboid domain containing 3): Rhbdd3<tm1Caox>/Rhbdd3<tm1Caox> PMID:23610400
- Dusp22 (dual specificity phosphatase 22): Dusp22<tm1Tht>/Dusp22<tm1Tht> PMID:24714587
- Ccl2 (C-C motif chemokine ligand 2): Ccl2<tm1Rol>/Ccl2<tm1Rol> PMID:19641038
- Sirt3 (sirtuin 3): Sirt3<tm1.1Fwa>/Sirt3<tm1.1Fwa> PMID:21856199
- Pip4k2c (phosphatidylinositol-5-phosphate 4-kinase, type II, gamma): Pip4k2c<tm1b(KOMP)Wtsi>/Pip4k2c<tm1b(KOMP)Wtsi> PMID:27313209
- Mst1r (macrophage stimulating 1 receptor (c-met-related tyrosine kinase)): Mst1r<tm2(Mst1r*)Sew>/Mst1r<tm2(Mst1r*)Sew> PMID:17008558
- Tnk2 (tyrosine kinase, non-receptor, 2): Tnk2<tm1.2Npma>/Tnk2<tm1.2Npma> PMID:36376335
- Gnai2 (G protein subunit alpha i2): Gnai2<tm1Lbi>/Gnai2<tm1Lbi> PMID:17242370
- Foxp3 (forkhead box P3): Foxp3<tm1Tch>/Y PMID:16275384
- Mavs (mitochondrial antiviral signaling protein): Mavs<tm1Aki>/Mavs<tm1Aki> PMID:20140199
- Lyn (Lyn proto-oncogene, Src family tyrosine kinase): Lyn<tm1Sor>/Lyn<tm1Sor> PMID:23940344
- Zg16 (zymogen granule protein 16): Zg16<tm1Lex>/Zg16<tm1Lex> PMID:27849619
- Il27ra (interleukin 27 receptor, alpha): Il27ra<tm1Mak>/Il27ra<tm1Mak> PMID:15004160
- Igtp (interferon gamma induced GTPase): Igtp<tm1Gvw>/Igtp<tm1Gvw> PMID:10639151
- Pld4 (phospholipase D family member 4): Pld4<tm1.2Nemz>/Pld4<tm1.2Nemz> PMID:30111894
- Socs2 (suppressor of cytokine signaling 2): Socs2<tm1Wehi>/Socs2<tm1Wehi> PMID:22562833
- Il10ra (interleukin 10 receptor, alpha): Il10ra<tm1.2Jack>/Il10ra<tm1.2Jack> PMID:19941312
- Ramp1 (receptor (calcitonin) activity modifying protein 1): Ramp1<tm1.1Tsuj>/Ramp1<tm1.1Tsuj> PMID:17923674
- Tnfrsf10b (tumor necrosis factor receptor superfamily, member 10b): Tnfrsf10b<tm1Wnt>/Tnfrsf10b<tm1Wnt> PMID:15589175
- Ptpn6 (protein tyrosine phosphatase, non-receptor type 6): Ptpn6<me-B2>/Ptpn6<me-B2> PMID:21435452
- Gpr183 (G protein-coupled receptor 183): Gpr183<tm1Lex>/Gpr183<tm1Lex> PMID:24386204
- Cd44 (CD44 antigen): Cd44<tm1Mak>/Cd44<tm1Mak> PMID:11342603
- Nod2 (nucleotide-binding oligomerization domain containing 2): Nod2<tm1Flv>/Nod2<tm1Flv> PMID:19139201
- Snrnp40 (small nuclear ribonucleoprotein 40 (U5)): Snrnp40<em1Btlr>/Snrnp40<swp> PMID:31427773
- Pilrb1 (paired immunoglobin-like type 2 receptor beta 1): Pilrb1<tm1Pgh>/Pilrb1<tm1Pgh> PMID:20065029
- Dusp1 (dual specificity phosphatase 1): Dusp1<tm1Lex>/Dusp1<tm1Lex> PMID:16424221
- Nfil3 (nuclear factor, interleukin 3, regulated): Nfil3<tm1Pbro>/Nfil3<tm1Pbro> PMID:24442434
- Prf1 (perforin 1 (pore forming protein)): Prf1<tm1Sdz>/Prf1<tm1Sdz> PMID:15069016
- Ace2 (angiotensin converting enzyme 2): Ace2<em1(ACE2)Yowa>/Ace2<em1(ACE2)Yowa> PMID:32485164
- Lgals3bp (lectin, galactoside-binding, soluble, 3 binding protein): Lgals3bp<tm1Megt>/Lgals3bp<tm1Megt> PMID:10077627
- Samsn1 (SAM domain, SH3 domain and nuclear localization signals, 1): Samsn1<tm1Xyw>/Samsn1<tm1Xyw> PMID:19923443
- Dhx58 (DExH-box helicase 58): Dhx58<tm1Gnb>/Dhx58<tm1Gnb> PMID:17475874
- Il10 (interleukin 10): Il10<tm1Cgn>/Il10<tm1Cgn> PMID:19941312
- Vav1 (vav guanine nucleotide exchange factor 1): Vav1<tm4Tyb>/Vav1<tm4Tyb> PMID:20009105
- Stat1 (signal transducer and activator of transcription 1): Stat1<tm1Dlv>/Stat1<tm1Dlv> PMID:14670297; Stat1<tm1Dlv>/Stat1<tm1Dlv> PMID:12370359
- Tlr7 (toll-like receptor 7): Tlr7<em2Anu>/Tlr7<+> PMID:35477763; Tlr7<em2Anu>/Y PMID:35477763

Identifier: MP:0008577
Synonyms: increased circulating gamma-IFN level; increased circulating gamma-interferon level; increased circulating IFN-gamma level; increased circulating interferon type II level
Parent terms: is a abnormal circulating interferon-gamma level; is a increased interferon-gamma level
